Zfp738 (zinc finger protein 738)
Mus musculus, DoRothEA, low-confidence levels D and E

Confidence scale: A (highest, curated) to E (lowest, predicted from motifs or co-expression)

Confidence E, negative mode of regulation (470):
1700003E16Rik, 4930579G24Rik, Abcc10, Abhd3, Abracl, Acta2, Actr10, Actrt3, Adgrb2, Adk, Agmo, Ahcyl1, Akap7, Aknad1, Ampd2, Ampd3, Ankrd13a, Anks4b, Anxa9, Aoc1, Aoc1l1, Aoc1l2, Aoc1l3, Apba3, Aph1b,
Aph1c, Apoe, Arf3, Arhgap39, Arhgef26, Arhgef6, Arhgef7, Arih2, Armcx5, Asb11, Asb18, Ascc3, Asic3, Asrgl1, Aste1, Atxn2l, Bean1, Bltp1, Brip1, Brsk1, Brwd1, Bsnd, Bst2, Cabyr, Cacna1c,
Cacna1d, Cacna2d3, Casp9, Cbln2, Ccdc112, Ccdc15, Ccdc170, Ccdc186, Ccdc77, Ccdc81, Ccl7, Ccnb1ip1, Ccny, Cd2ap, Cd40lg, Cdk11b, Cdk16, Cdnf, Cenph, Cenpq, Cep112, Cep295, Chac2, Chd3, Chd8,
Chrm1, Cimip1, Ckap2, Clip1, Clk1, Clrn1, Cmklr2, Cmtm3, Cntn3, Col5a2, Commd9, Cope, Cops7b, Cp, Cpt2, Crp, Crygb, Cul4b, Cyp19a1, Cyp20a1, D7Ertd443e, Dck, Ddhd2, Ddx19a, Ddx19b,
Ddx39a, Decr1, Deup1, Dhx32, Dhx9, Dmac2l, Dnaaf2, Dock11, Dock4, Dsn1, Efcab11, Ehhadh, Eif3h, Elac1, Elovl5, Enox2, Enpp1, Erc1, Eri2, Ermap, Exoc4, Exoc5, Faap24, Faim, Faiml,
Fam107a, Fam120a, Fam135a, Fancm, Fbxl19, Fbxo17, Fbxo43, Fbxo5, Fbxw11, Fcer1a, Fcer1g, Fcrl2, Fcrlb, Fem1a, Fem1al, Fhl1, Fimp1, Fosb, Fosl2, Fpr-rs3, Fpr-rs4, Fpr-rs6, Fpr-rs7, Fryl, Fsd2,
Fshr, G6pd2, G6pdx, Gal3st1, Gal3st3, Garnl3, Gdf9, Gins1, Gkap1, Glo1, Glt8d1, Glyatl3, Gng11, Gng4, Gpr174, Gpr34, Gramd1b, Grin2a, Gstz1, Gtf3c3, Gtse1, H6pd, Hars2, Has1, Hcrtr2,
Hddc3, Heatr6, Hexb, Hfe, Hfm1, Hirip3, Hsfy2, Hyal2, Ifit2, Ifne, Ift70a1, Ift70a2, Ift70b, Iftap, Impact, Ino80, Ino80c, Ints14, Irag2, Jam3, Kcnj10, Kcnj12, Kcnj15, Kcns3, Kdm3b,
Kdm4c, Kif11, Kif20b, Kif22, Kifc3, Klhdc1, Klhl21, Klhl25, Krt26, Ksr1, Lag3, Lancl2, Lbhd1, Lcmt2, Lcp1, Ldb2, Ldlrad4, Lias, Lipa, Lipk, Lmcd1, Lonrf1, Lrch4, Lrrc58, Lrrc75b,
Lyplal1, Macf1, Maea, Mageb18, Map10, Map2k4, Map3k19, Mapk8ip2, Marchf10, Marcks, Mcf2l, Meis2, Mfrp, Micos10, Mid2, Mmp19, Mns1, Mrgpra1, Mrgpra2a, Mrgpra2b, Mrgpra3, Mrgpra4, Mrgpra6, Mrgpra9, Mrgprb1,
Mrgprb2, Mrgprb3, Mrgprb4, Mrgprb5, Mrgprb8, Mrgprx1, Mrgprx2, Mrpl46, Mrpl54, Mrps18b, Msmp, Msr1, Mtif2, Mtmr1, Mtus1, Mvb12b, Myh11, Ndufb4, Ndufb5, Nek1, Nfat5, Nfkbid, Nfxl1, Nlrc4, Nox4,
Nr2f1, Nudcd1, Nup37, Nxn, Nyap2, Or10g7, Or10g9, Or10g9b, Or14j1, Or1b1, Or2a20, Or2a25, Or2a51, Or2a57, Or52j3, Or52w1, Or56a4, Or56a5, Orc3, Pakap, Parp9, Parpbp, Pcdhga8, Pcdhgb4, Pcgf2,
Pfdn2, Pfkm, Phf3, Phf7, Pi4k2a, Pigf, Pik3cb, Pik3r1, Pja1, Plcd1, Plekhb2, Plekhg5, Plpp6, Pls1, Pmm1, Pole, Pou6f2, Ppcs, Ppef1, Ppfia2, Ppp1r36, Ppp1r3a, Ppp3r1, Prdx1, Prim1,
Prkaca, Prkcq, Prr16, Prrc2b, Prrc2c, Psd3, Ptpn4, Rab11fip1, Rab27a, Rab2b, Rabgap1l, Rad51ap1, Ralgapa1, Rbbp8, Rbl2, Rbm43, Rcan3, Rcbtb2, Rcsd1, Rela, Rergl, Rev3l, Rfc3, Rgs12, Rgs9,
Rims1, Rmdn1, Rnf112, Rnf167, Rnf40, Rnft1, Ro60, Rps3, Rsl1, Rsrc2, Runx2, Sardh, Scg3, Scin, Sec23ip, Sft2d3, Sgk1, Simc1, Slain1, Slc14a1, Slc18b1, Slc26a4, Slc35a1, Slc43a1, Slc44a3,
Slc4a5, Slc4a7, Slc4a8, Slc71a2, Slco5a1, Smn1, Snai1, Snrk, Snrnp70, Sntg1, Snx16, Snx27, Sorbs3, Sowahb, Sox13, Sox4, Spdl1, Spint4, Spmip4, Spta1, St7, Stk32c, Stk36, Stk40, Stpg3,
Suclg1, Sufu, Sulf1, Supt7l, Syne1, Synpo2, Sytl2, Tal1, Tas2r119, Tatdn3, Tbc1d31, Tcf4, Thap11, Timmdc1, Tle3, Tle4, Tll1, Tmco5a, Tmem11, Tmem132d, Tmem17, Tmod3, Tnfaip8l3, Tnfsf13b, Tpk1,
Tpr, Tram1l1, Trappc11, Trim34a, Trim34b, Tsc22d3, Ttc8, Tyrp1, Ubd, Unc13c, Ush2a, Vps50, Vsnl1, Wdr59, Whrn, Xrcc2, Xrcc5, Yeats4, Zbtb14, Zbtb21, Zdhhc3, Zfp180, Zfp182, Zfp273, Zfp287,
Zfp429, Zfp455, Zfp456, Zfp493, Zfp58, Zfp623, Zfp672, Zfp708, Zfp72, Zfp85, Zfp87, Zfp874a, Zfp874b, Zfyve1, Zik1, Zkscan3, Zkscan4, Zscan12, Zwint, Zyx

Confidence E, positive mode of regulation (744):
Cep85l, Zdhhc21, Mob1b, Zdhhc13, Tssk4, Zfp248, Pank1, 5730455P16Rik, Spdye4b, Prpf38a, Ccsap, Chd9, Exosc8, C2cd3, Trim12c, Fgfr1op2, Slc10a7, Fubp1, Spopl, Msh5, Chd6, Ubp1, Ubxn11, Fbxw8, Gtf2ird2,
Mterf1b, Elk4, Sars2, Chordc1, Gigyf1, Stx19, Slc39a10, Abcd3, Sepsecs, Dpy19l3, Clec2g, Ankrd44, Osbpl9, Tmem41b, Atp10d, Rbm12b2, Dmtf1l, Tubgcp5, Rars2, Vps36, Ttc12, Zdhhc6, Mtbp, Cep290, Cep162,
Tiam2, Cnot6, Pus7l, Smarcad1, Atxn7, Cd84, Erlin1, 4833420G17Rik, Clec2e, Cpsf6, Wrn, Pign, Dcaf8, Stau2, BC035947, Fbxl4, Cntrl, Gen1, Pex1, Dcp2, Far1, Exosc9, Nrg4, Zc3h8, Tnrc6b,
Spg7, Rictor, Commd3, Tubgcp4, Sfmbt2, Nrde2, Arl6ip6, Tmem65, Acbd7, Tyms, Ppil2, Arhgap12, Cep57l1, Efhc1, Fchsd1, Clec2d, Fut10, Marchf1, Zmym1, Sh2d4a, Tmem79, Slf1, Odf2l, Chic1, Aldh5a1,
Upf3b, Ccdc180, Pcyox1l, Invs, Snrnp48, Slc25a40, Nmnat1, Ccdc14, Kif27, Dhx36, Ccdc138, Pnn, Relch, Casd1, Sanbr, Trim38, Pcid2, Trmt10b, Aebp2, Mbtd1, Zfp207, Nxt2, Ttc14, Kin, 2310057M21Rik,
Primpol, Nit2, Zfp326, Zdhhc17, Hus1, Mau2, Zxdc, Mre11a, Sass6, Lyrm7, Uba5, Trmt13, Spdya, Nsun3, Lmln, Taf1, Chml, Nktr, Mbd4, Man2c1, Gabpa, Cep78, Cstf3, 1110059E24Rik, Secisbp2,
Bri3bp, Brox, Trim59, Fam111a, Fam133b, Cep97, Rbl1, Ptpdc1, Stx6, Cgas, Cpeb3, Rbm33, Med6, Pias2, Mapkapk5, Nufip2, Trim52, Scai, Abhd18, Tph1, Phip, Washc4, Cmtm1, Atxn3, B3gat2,
Dmap1, L2hgdh, Cep152, Numb, Orc4, 4930550C14Rik, Zranb2, Slc24a1, Zfp11, Rab27b, Rad54b, Cog3, Zfp14, Igip, Rfx7, Fsd1l, Zbtb33, Clec2i, Tubgcp3, Ermp1, Dtwd1, Ccdc18, Zc3h11d, Fam76b, Sapcd1,
Zbtb41, Anapc2, Zcchc4, Exog, Hnrnpa2b1, Creb1, Atad2b, Tceanc2, Ccdc90b, Ccdc57, Wdr11, Tbc1d4, Tarbp1, Thnsl1, Bbs9, Rapgef6, Rsph3b, Tbck, Cnot2, Mettl3, Qtgal, Slc37a4, Otulin, Mipol1, Mms22l,
Cdk6, Cep83, Ogt, Kctd13, Setd4, Crlf3, Fignl1, Gins2, Fbxo22, Glmn, Arfip1, Katnbl1, Zfp90, Atxn2, Msh2, Lrrc39, Dusp18, Nup43, Ldah, Avl9, Bag3, Fgfbp3, Fermt1, Mettl25, Eed,
Paxbp1, Pstk, B4galnt2, Ptar1, Osgepl1, Ubn2, Dcaf17, Ints2, Fastkd1, Zfp69, Ints7, Clec2h, Fancl, Zfp644, Nemp1, Alg10, Emsy, Tmem161b, Topbp1, Smg9, Mphosph9, Sgo2a, Anapc4, Mdm2, Foxj3,
Gsap, Rbm48, Srsf1, Elp1, Adat2, Ccser1, Fus, Rufy3, Prpf3, Mrps25, Chka, Map3k1, Stil, Spef2, Taf1c, Ube3d, Cct6b, Poc5, Suv39h1, Atxn7l2, Vps39, Rchy1, Ncbp1, Kctd19, N4bp2l2,
Cyp2r1, Crot, Usp46, Nhlrc3, Rab28, Pter, Fam149b, Nsd3, Cenpk, Rad18, Hmgn1, Mterf1a, Msantd2, Prox2, Pgap3, Pus10, Tdrd3, 4930503L19Rik, Tent2, Fnbp1l, C2cd5, Ythdc2, Arhgap19, Tas2r120, Zfp839,
Cep44, Ndc1, Mettl17, Sgo2b, Slx4ip, Cplane1, Wdr88, Gtpbp10, Ints8, Zglp1, Mthfsd, Pigg, Tyw5, Prr22, Tcerg1, Helb, Cep120, Tmem39a, Nol9, Iqcc, Elmod2, 2900092C05Rik, Gdap2, Trim30d, Rwdd3,
Ptcd3, Rmi1, Tet2, Srsf10, Spice1, Tacc3, St7l, Mppe1, Nek3, Zdhhc20, Mks1, Ttc13, Tmem209, Ice2, Strada, Hnrnpd, Mcm9, Poli, Hycc2, Carf, Rbm4, Angel2, Ttc17, Cog6, Nhlrc2,
Cenpc1, Dennd10, Xpo4, Zfp961, Stau1, Fbxo48, Zfp280d, Rbm41, Ccdc39, Socs5, Lnpep, Kcnip4, Cep57, Anapc1, Slc5a3, 3110040N11Rik, Eme2, Tardbp, Gxylt1, Tefm, Dpy19l4, Ccdc191, Smg7, Ccnb1, Cep135,
Exoc1, Parp2, Gnptab, BC048403, Mgme1, Skp2, Trappc6b, Wdfy2, Atg2b, Zfp236, Trim5, Spns1, Mosmo, Fam76a, Pcnx4, Lpar6, Carnmt1, Rpain, Pcf11, Rfx3, Mxd3, Cept1, Hells, Cfap54, Odr4,
Hgsnat, Garin1a, Psme3ip1, Trim66, Zkscan6, BC055324, Henmt1, Tmem260, Pabir2, Magohb, Zfy2, Hnrnpa3, Pgap2, Ermardl2, Zfy1, Etf1, Bag4, Zfp974, Bivm, Setdb1, Bora, Mtap, Rbm34, Zfp260, G2e3,
Tmem68, Ints4, Adat1, Zfp334, Rad51d, Nudt6, Xpnpep3, Pde7a, Mtrf1, Denr, Angptl3, Lats1, Mfsd8, Gatad1, Rbm25, Trappc2, Zfp518a, Rufy2, Strn, Slc33a1, Zbtb37, Atf2, Cog5, Slc25a14, E2f5,
Dmtf1, Setd6, Timcc, Akap11, Alg6, Rsph3a, Bbs4, Prickle4, Jrkl, Commd4, Ppwd1, Mettl4, Zfp148, Rnf170, Kcnmb3, Add3, Dtwd2, Zfp397, mt-Nd6, Mysm1, Tnks, Rasa2, Paqr8, Stambpl1, Rbm12b1,
Fbxo4, Zfp953, Alms1, Pan3, Srd5a1, Trim30c, Cpox, Atad5, Thada, Tmem69, Vps52, Plk4, Gopc, Stam2, Polg2, Tbl1xr1, Tmem19, Dnajb14, Nuf2, Rfc4, Csnk1g3, Zmym2, Morc3, Stox2, Vill,
Snhg4, Sppl2b, Gpr63, Sp3, Brd10, Usp49, Guf1, Pcbp1, Nfya, Zmym6, Hp1bp3, Nudt3, Npat, Fhip1b, Nsun6, Fancd2, Thoc1, Unkl, Pask, Cd47, Cep43, Tonsl, Casp8ap2, Oga, Gorab,
Trappc13, Orc6, Rmi2, Cbr4, Mtx3, Trim12a, Uba6, Zfp606, Bcl2l15, Plag1, Tet1, Wdpcp, Mtf2, Letmd1, Uvssa, Wdr5b, Cmtr2, Exosc3, Zfp78, Mak, Stx17, Pdik1l, Slc12a6, Eeig2, Clcn3,
Ccer2, Zfp638, Ddhd1, Afg2a, Dus4l, Fam227b, Smim8, Ark2n, Spdye4a, Dzank1, Dop1a, Napb, Zfp62, Zfp420, Prepl, Ccdc66, Mss51, Ermard, Mon2, Bub3, Pikfyve, Fastkd3, Hgd, Ston2, Cmc1,
Pum2, Slc30a7, Ino80d, Casp2, Rbm45, Atf7, Tmem170, Tube1, Zfp354b, Mis18bp1, Abi2, Ercc6, Hnrnph1, Sgk3, Serinc5, Ltb4r2, Sh3yl1, Plekha8, Ddx17, Slc25a35, Zfp956, Agk, Zranb3, Pcbd2, Zfp457,
Pnrc2, Mlh3, Lratd2, Commd10, Rbm26, Ttc34, Gmnn, Snx13, Tasor, Traf6, Mitd1, Tbc1d8b, Phf6, Pibf1, Prr14l, Zfp146, Fpgt, Papola, Nr2c1, Setdb2, Mindy2, Osgep, Trim30a, Zfp711, Ttll4,
Ccdc30, Pms1, Pwwp2a, Tctn1, Smad5, Ikzf2, Ranbp17, Tmem212, Lrig2, Supt20, Zfp30, Slc35a5, Hps4, Lin9, Pafah2, Rabl2, Fktn, Nlk, Xaf1, Rcor3, Ccnt2, Cbx5, Fancf, Mettl15, Tnrc6a,
Slc35e3, Pkn2, Tpp2, Gon4l, Zkscan8, Trim41, Mettl6, Syne4, Rfc5, Med23, Ppip5k2, Pigb, Tmpo, Resf1, Edrf1, Vps8, Gprasp3, Wdr37, Mknk1, Cdca7, S100pbp, Exosc10, Polk, Mtmr4, Mdm4,
Smc6, Brd9, Snapc3, Slc38a6, Kntc1, Atr, Dclre1c, Rnf44, Taf1a, Cenpu, Epm2aip1, Pag1, Zwilch, Adam32, Saxo2, Gmppa, Cog7, Lrp6, Tbc1d19, Atm, Ttc5, C330018D20Rik, Papolg, Neu3, Alkbh6,
Tbc1d32, Zfp595, Slc38a9, Ctdspl2, Aasdh, Dnah1, Tmem182, Cox18, Gpatch2, Cdk5rap1, Asah2, Dlec1, Epc1, Tmem62, Rasa1, Tas2r136, Myo5a, Ercc5, Zfp612
